# Myosin N

Organism: Homo sapiens
Source: Enrichr library Pfam InterPro Domains
Set type: genes whose proteins contain a domain or belong to a family
Resource: ftp://ftp.ebi.ac.uk/pub/databases/interpro/

Genes (13):
- IPR004009
- MYH1 (myosin heavy chain 1)
- MYH10 (myosin heavy chain 10)
- MYH11 (myosin heavy chain 11)
- MYH13 (myosin heavy chain 13)
- MYH14 (myosin heavy chain 14)
- MYH15 (myosin heavy chain 15)
- MYH2 (myosin heavy chain 2)
- MYH3 (myosin heavy chain 3)
- MYH4 (myosin heavy chain 4)
- MYH7 (myosin heavy chain 7)
- MYH8 (myosin heavy chain 8)
- MYH9 (myosin heavy chain 9)
